TASL (Homo sapiens): relations recorded in MSigDB transcription factor motif sets

TASL has its expression controlled by FOXO4; IRF1; IRF2; IRF7; MYB; RELA; STAT1; STAT2.